Organism: Homo sapiens
Source: DSigDB
Evidence: kinase inhibitor profiling, Roche panel

Targets (2):
- KDR (kinase insert domain receptor): Ki 12.5893 nM
- PDGFRB (platelet derived growth factor receptor beta): Ki 10.0 nM

Compound: Kinome_3297
